Set: GOCC_COCHLEAR_HAIR_CELL_RIBBON_SYNAPSE
Species: Mus musculus
Database: MSigDB 2026.2.Mm, GO cellular component
Description: cochlear hair cell ribbon synapse
Exact source: GO:0098683

Members (7):
- Bsn (bassoon)
- Cacna1d (calcium channel, voltage-dependent, L type, alpha 1D subunit)
- Camk2d (calcium/calmodulin-dependent protein kinase II, delta)
- Cdh23 (cadherin related 23 (otocadherin))
- Grik3 (glutamate receptor, ionotropic, kainate 3)
- Myo6 (myosin VI)
- Otof (otoferlin)
